ZNF274
Homo sapiens, Harmonizome dataset ENCODE Transcription Factor Targets

zinc finger protein 274. This gene encodes a zinc finger protein containing five C2H2-type zinc finger domains, one or two Kruppel-associated box A (KRAB A) domains, and a leucine-rich domain. The encoded protein has been suggested to be a transcriptional repressor. It localizes predominantly to the nucleolus. Alternatively spliced transcript variants encoding different isoforms exist. These variants utilize alternative polyadenylation signals. [provided by RefSeq, Jul 2008] (NCBI Entrez Gene Database, 10782)

Link: http://www.ncbi.nlm.nih.gov/gene/10782
Set type: transcription factor
Association: target gene-transcription factor associations by binding of transcription factor near transcription start site of gene
Measurement: transcription factor DNA-binding by ChIP-seq

Genes (970):
CEBPE, RMND5B, FADD, PDIA4, YPEL1, ZNF280A, LSM3, NOL9, MIR3687-1, ESYT2, KLHDC10, CASS4, RNF149, UBE2F-SCLY, NOL7, JUN, LINC00324, CARHSP1, MIR4729, PEX14, MCM4, RPL13, SNORD65, IFT22, DDX54,
FIP1L1, CRB1, MTR, DIP2A, H4C12, LINC00273, NT5M, CA8, VPS9D1, AGPS, USP9X, YDJC, RPS15AP10, SPRR2A, MST1P2, MTFR2, STAMBP, MAN1A1, NUP214, LOC100506844, FAM174C, ZNF663P, TMPPE, NELFA, RAB21,
RAB11FIP1, UBALD1, MYH7B, POFUT4, SNORD12B, EMC3, CALM2, MIR21, MIR4273, SLAMF9, TRAF7, UCKL1, ID1, ARHGDIA, TMEM79, KMT2E, ARPC4-TTLL3, NPM1, EIF3A, GSE1, H2AC17, PTPN2, SNORA50C, PI4K2B, MIR663B,
H2BC12, RAB32, OR4D5, HSPA9, ACAP3, MALAT1, NPHP4, SNORD35A, H2AC7, EIF4A2, TOB2, MYNN, SLC39A6, DHX9, MIR18A, SNORD31, TIGD5, CCNL1, RNU4ATAC, H4C5, KLHDC8B, HBQ1, TRMT11, CXCL14, SNORA17B,
RPL41, FANCL, MIR17HG, H3P6, WRAP73, ANG, MYO1C, DCAKD, PUM1, ZNF398, SNORA62, AHI1-DT, GORASP2, MYL12B, OR52A5, ZBED4, RO60, IER3, BLOC1S4, MEIG1, SNORA6, LOC440600, TFCP2, TFRC, SLC40A1,
ZNF847P, ZNF436, RABEP2, LCE3A, PCNT, HSP90AB1, SNORD50B, PPP4C, SNORD25, TSPAN32, MDH2, RHPN1-AS1, KCNQ1OT1, TLX3, SNORA9, NPHP1, RPL36, SNORD50A, H2AC20, MIR484, EIF2D, RPP25, HDAC1, LUC7L, GIN1,
H1-2, MIR4289, TMEM64, TPI1, DNAJB4, DUSP1, GADD45A, ZNF664, CKLF, ZNF79, TSKS, UBE2F, ADIPOR1, ING3, WWOX, PPP6R1, TUBB1, CMKLR1, SNORD116-1, H2BC21, CPXM1, CDK2AP2, SCARNA2, TPTEP1, CDK5RAP1,
SLC33A2, CFAP418, SNORD18C, RAB36, H2BC4, LCE1B, BCAT1, RNASE4, PTDSS1, SNORD42A, COG2, NOS3, RITA1, DDX5, TMEM14B, SNORD44, RAD1, HIPK3, RBM15, MIR3190, SNORD12, MRPS34, GSTA4, ALG5, C16orf86,
ZC3H10, ABCA3, ZC3HAV1, ZNF582, SNORA78, GCN1, MFSD2B, CRCP, MIR92A1, EEF1D, CRBN, RPS27, SNORD116-10, MSL2, NIPSNAP2, NECAP2, CIAPIN1, OAT, SNORD26, HMGN2, ZNF451, COQ9, DGAT2, LOC100288846, BAG2,
ARL15, COQ4, NEAT1, TSG101, FAM216A, FRG1BP, MIR3648-1, CENPS, SNHG5, MARF1, PRMT5, H1-4, HMGCS1, ADPGK, IER5L, MAPKAP1, PARK7, ZBTB37, FSCN1, TOP3B, HNRNPAB, ILF2, SNHG7, ZSCAN31, SNORA14B,
PGBD3, MIR548H4, RNU12, IBA57, EPCIP-AS1, SNORD68, ARPC4, ATP6V1B2, ZNF335, FGF7, SMIM8, PHTF1, GSS, ZNF501, PPM1L, GALNTL5, PPP1R15A, MRPL36, H2BC17, UBE2L3, AMN1, OR52A1, GYPB, SNORD18B, BAZ1A,
RNF32-DT, MYL12A, HDAC2, CCNA2, MIR3175, USP16, H2AC8, MIR663A, CNOT10, ZP3, TBX6, ASXL1, SPAG4, TTI2, MTHFD2, RBM33, MRPS24, FANK1, NMT1, SLC25A37, CD46, IL2RA, HM13, POLDIP3, RPLP0,
YIF1B, MIR17, COX7A2L, ZNF180, PUSL1, SNORD72, LOC643201, C11orf21, B3GNT1, MIR648, RNF19A, TSPAN17, EXO1, ZBTB4, LOC93622, PCBP1-AS1, H2BC11, ACTR3C, E4F1, CR1L, SUV39H1, EIPR1, SLC35D4, MIR301B, GNB1L,
LRCH4, PSMG1, KNL1, H2AC11, NDFIP1, CCDC92, EXOSC8, SCAMP1, LBR, SNAP29, NDUFS6, PDRG1, DTWD2, CSRP1, SNORD27, LOC643770, ZNF143, ST8SIA4, GPN3, SNORD30, MARCHF8, FAM3C, H2AX, DTD2, GIMAP5,
ABCA17P, TARDBP, LOC100507346, MAP7D1, HERC1, DNAAF5, ANKRD30BL, SNORD116-6, NAE1, SEC13, FTH1, SNORD55, MIR19A, H2BC26, BCL6, SNORD29, ZC3H6, CRKL, H2BC8, CHRAC1, SNORD12C, STK26, BRWD1, TRPC4AP, LMBR1,
RPLP1, ZNF439, PRDX5, ANKRD13D, CCDC85B, RP9P, TRUB2, IPO13, MRFAP1L1, SNORD80, PNRC2, HNRNPA2B1, H4C2, FEZ2, CCDC78, NR4A2, MIR3143, HMBS, BLVRB, PTMA, SNAI3, COA5, ARF4, ZNF276, PPP6R3,
MTERF3, TOMM20, NAPEPLD, NUDT3, BCLAF1, SLC25A13, MIR1205, LINC02897, APAF1, SRSF10, ANO8, IKBIP, ARFGEF1, DIAPH1, WDR1, KDM5A, MIR142, C21orf58, SYNRG, STAT1, ELOF1, SACK1A, RPS6KB2, FURIN, KCNJ18,
SLC4A1, EIF4G2, BBIP1, GLB1, RPS14, DMTF1, SDF2L1, RPS15A, CKLF-CMTM1, HMGN4, PHETA2, LSR, ASH1L, NXF1, MGC72080, MYF6, CCDC77, RHOT1, SMG5, HHAT, PPP1R37, H4C9, PTPN6, SNX17, SNORD116-2,
ZNF280B, METTL26, SNORD2, CARD6, H2AZ1, TMEM183A, MAT2A, C12orf57, PGLS, SNORD22, LINC01011, KLRC1, SNHG3, E2F1, TM7SF3, LINC00229, RTP3, EIF1, RNF123, BRIX1, RNF217, CDC27, AHI1, OR4D10, ESPL1,
RSPRY1, RCC1, GAS5, EMC1, EXOC4, PHOSPHO2, NFE2L2, CDH19, EME2, SNORD49B, SCARNA6, HMX3, HEATR5A, AGBL5, WRN, RPS15, CATSPERZ, FLJ13224, SNORD46, HECTD3, UNC50, MED15, ZNF317, SLC30A1, MIR3191,
ATG4D, RHBDD1, NDUFAB1, RPS20, MYLK4, SNHG1, CPQ, FKBPL, TM9SF1, YPEL4, CA1, SHOC2, THAP7, SNORD116-3, CENPS-CORT, POLG, EHBP1L1, TOMM5, SNORD15B, SNHG12, SRP54, UFD1, RBM6, MIR4441, LOC100630918,
DFFA, H2AC25, NUDCD3, HAUS8, FRG1, FABP5P3, HMBOX1, ACHE, TCP11L2, ZNF83, CEP350, LIN9, ZNF718, CHMP4A, SFPQ, ZNF572, BRWD1-AS1, DNMT1, PRKAA1, PSME3IP1, XPC, SNORD116-8, KLHL22, STYXL1, XRCC2,
RAD23A, DMRT1, GADD45GIP1, SNHG29, VTRNA1-3, H2BC5, COX5A, H2BC7, GTPBP3, WTAP, SETD9, MIR4651, TMEM259, SNORD47, POLM, SEPHS2, EMD, SNORD79, TRMT112, FUS, ZNF664-RFLNA, KISS1R, MIR4521, CHCHD3, SRSF7,
GLUL, SNORD74, ATF7IP2, RPS2, EEF1A1, STMP1, PPCDC, MOB1B, PRRC2C, MIR3193, RHPN1, HLTF, CLCN6, UBASH3A, SRSF3, SNX16, PI4KA, ELP2, RANBP9, POLR3E, USP3, NEK9, TLCD1, MKLN1, LRRC61,
EEF2K, MARCKSL1, IDI1, RHEB, MRPS23, MRGPRE, FNDC3A, INTS9, ZNF487, MROH8, CANX, SNORD116-5, RNU6ATAC, GPX3, VTRNA1-1, ZNF593, NFIC, FMC1, EPC2, WASF2, CFAP210, AKR7A2, SNORD49A, SNORD76, UBR4,
AURKAIP1, AMZ2P1, NGB, SLC66A1, SDE2, LOC100505795, FLVCR1-DT, ATP2C1, MST1, H3-3A, ZNF595, MYO9B, MBTPS1, CYREN, HEXIM1, SNORD78, GAPVD1, ZNF74, SNORA17A, ATAD2B, UHMK1, HBP1, GLIPR1, THG1L, ARID1A,
GHITM, MOSPD3, LOC100270746, NDUFS7, ZNF786, PHF19, ROCK1P1, LRRC23, SNORD81, ZNF107, SPECC1, ADARB1, TMEM183BP, SARAF, PPIA, TIMM10, ZNF274, NIPA2, SLC3A2, UROD, SNORD116-7, PRDX1, NME3, NBPF1, STAM2,
TENT5C, MATCAP2, SYT15, ARL6IP1, FH, ABCB8, TAS1R1, SETD2, TRMT44, ZNF583, ELL, VRK2, CEP85L, TMEM127, SNORD104, KRT37, LOC647323, MIR3918, CAPRIN2, SNORA16A, CILK1, MIR570, CD33, MTHFR, PDE4A,
NOP14, F2RL3, H3C4, ZWILCH, ABT1, SNORA61, DNAJB2, SNORD34, EIF2B4, CENPH, SNORD60, LIM2, SCYL1, SRSF8, H2AC6, POR, NDE1, CDH10, SNORD116-9, NCOA7, WDR18, NCOA4, KCNAB2, CEP95, LTA4H,
SSH1, UQCC2, TMEM248, MIR20A, GATD3, MTRNR2L1, SNORA64, SNORD16, UCHL5, CYBC1, CYTH1, PRPSAP1, ZNF425, PRPS2, SNX6, SYPL1, API5, AMD1, PHIP, MSH4, MRPL20, PPOX, SLC29A2, LZTR1, TRMT2A,
MIR4461, OR2T1, MTIF2, TRIM6-TRIM34, NFYB, NOM1, STRADA, ARRDC2, ODC1, KCNJ1, PURG, ADSS2, MRPL40, NBN, RSL24D1, VTRNA1-2, TADA3, SOCS2, SOX30, THAP7-AS1, MAD2L1BP, MIR760, PAXBP1, AKAP17A, FOSL1,
FAM167B, HNRNPH3, ASIC4, SNHG15, KLF6, MRTO4, SNRNP70, MLLT10P1, SREBF1, FAM133B, SERPINB6, PPIL1, NOL8, PRKAR1B, NR2C2AP, SNORD28, RTL10, STT3B, SNORD116-11, CPT2, DENR, RPS8, HMGXB3, MIR4766, RFX1,
MIR19B1, PRKDC, LOC256880, SNORD77, CUL1, COMMD2, NUCB2, SNORD75, SLC25A1, HIRA, BHLHE40, TACO1, SCAND1, CIAO1, HES4, SNHG9, PKM, ATP5F1E, CHMP7, E2F3, OR51B5, RHOF, TMEM179B, POLR2A, DDX27,
MIR135B, HEMGN, OR51T1, H2AC21, PSMD5, IER5, ACTB, LUC7L2, S100Z, DNLZ, LOC727710, PTPN4, CYB561D1, GOLGA1, ANKRD45, H3-3B, LRP6, TBL3, ZC2HC1C, EGR1, NIPBL, ANP32B, RSRP1, TSPOAP1, CD2AP,
KMT2D, CMAS, MAPK1, CAMTA1, ABCB10, H2AC12, MKRN2, MFAP1, RNF32, ADNP, RPN2, FBXO24, ZNF137P, C10orf71, NOB1, DCPS, DIMT1, GUCY2C, MIR4799, ALOXE3, NDC1, IQGAP2, SEM1, GP1BB, ANTKMT,
KMT2C, TIGD6, ENKD1, SEC22B, NUCKS1, SACM1L, MLST8, CENPP, HDAC6, DDX1, FAABTP, RAB11A, INSIG1, TLCD4-RWDD3, CDC45, MIR130B, PHOSPHO2-KLHL23, SNORD54, DAP, ACOX3, CHCHD2, HBD, PBLD, SPTSSA, EPB42,
ZYG11A, CFL2, DNAAF3, HES7, WARS1, FLVCR1, MICU2, RANBP1, RPL4, RHOBTB3, RPL10A, MIR23C, OTUD7B, TMEM87B, LYZL6, SNORD4B, HSP90AA6P, SP3, MRPL12, USP6NL, FBXO4, DPP9, ACP5, LOC644656, ANLN,
FKBP8, ALOX12, COMTD1, SNORA44, CBFA2T3, TBC1D14, ZNFX1, MYDGF, WDR25, EIF4ENIF1, DYNC2I1, GFI1B, CBX3, WDR74, OR2A14, SEPT5-GP1BB, HAGHL, NONO, HNRNPH1, TK2, LYL1, HSPA8, ANPEP, ZNF696, CFAP97,
HMGA1, PRKAB1, SLC9A1, LOC100130691, DMXL1, ZNF555, SNORD18A, MAP1LC3B2, HCG11, TRIM6, CNOT6L, PSMB5, GRK4, SLC45A3, SNORA80B, MIR4750, EEF2, RNU11, DNAJB12, HSPA6
